Cell type: Macrophage, Pancreas
Species: Homo sapiens
Database: CellMarker 2.0
Cell Ontology: CL:0000235
Papers: Tissue-Resident Memory T Cells Mediate Immune Homeostasis in the Human Pancreas through the PD-1/PD-L1 Pathway. Cell reports 2019 (PMID 31851923) | Single-cell transcriptome analysis of tumor and stromal compartments of pancreatic ductal adenocarcinoma primary tumors and metastatic lesions. Genome medicine 2020 (PMID 32988401) | Single-Nucleus and In Situ RNA-Sequencing Reveal Cell Topographies in the Human Pancreas. Gastroenterology 2020 (PMID 33212097) | Single-cell sequencing unveils distinct immune microenvironments with CCR6-CCL20 crosstalk in human chronic pancreatitis. Gut 2021 (PMID 34702715)
Tissue: Pancreas
Condition: normal

Marker genes (13):
- CD14 (CD14 molecule): experiment (PMID 33212097)
- CD163 (CD163 molecule): experiment (PMID 31851923)
- CD68 (CD68 molecule): experiment (PMID 32988401, 34702715)
- CD74 (CD74 molecule): experiment (PMID 33212097)
- CD86 (CD86 molecule): experiment (PMID 33212097)
- CSF2RA (colony stimulating factor 2 receptor subunit alpha): experiment (PMID 33212097)
- CSF3 (colony stimulating factor 3): experiment (PMID 32988401)
- HLA-DPA1 (major histocompatibility complex, class II, DP alpha 1): experiment (PMID 33212097)
- HLA-DRA (major histocompatibility complex, class II, DR alpha): experiment (PMID 33212097)
- HLA-DRB1 (major histocompatibility complex, class II, DR beta 1): experiment (PMID 33212097)
- MRC1 (mannose receptor C-type 1): reported as CD206; experiment (PMID 31851923)
- PTPRC (protein tyrosine phosphatase receptor type C): experiment (PMID 33212097)
- ZEB2 (zinc finger E-box binding homeobox 2): experiment (PMID 33212097)
